PENTOBARBITAL SODIUM
Homo sapiens, Harmonizome dataset DGIdb Drug Targets 2026

Link: https://dgidb.org/results?searchType=drug&searchTerms=PENTOBARBITAL SODIUM
Set type: drug
Association: protein-drug associations by data aggregation and curation
Measurement: association by data aggregation

Genes (20):
GRIK2, GRIA2, CHRNA4, GABRA1, GABRA4, GABRA6, CHRNA7, GABRA3, GABRA2, GABRA5, GABRQ, GABRG1, GABRE, GABRD, GABRB3, GABRB1, GABRG2, GABRP, GABRB2, GABRG3
